dorso-rectal ganglion
Caenorhabditis elegans, Alliance of Genome Resources curated wild-type expression

the ganglion that lies above and behind the rectum in the tail, in close continuity with the anal hypodermal ridge. It contains 3 neuron cell bodies (DVA, DVB and DVC) that send their neuronal processes into the ventral nerve cord via dorso-rectal commissures that encircle the anus. The ganglion contains no local neuropil in the hermaphrodite. In the adult male tail, this ganglion gains additional neurons and some local neuropil.

Identifier: WBbt:0005212
Parent terms: is a tail ganglion
Child terms with annotated genes: dorsal-rectal ganglion neuron (124)

Genes expressed here (14):
- acy-1 (adenylate cyclase): (Nematoda Life Stage, in situ reporter) PMID:9724641
- clh-2 (Chloride channel protein): (Nematoda Life Stage, in situ reporter) PMID:11078724
- gly-12 (Alpha-1,3-mannosyl-glycoprotein 2-beta-N-acetylglucosaminyltransferase): (Nematoda Life Stage, in situ reporter) PMID:9867843
- gly-13 (Putative alpha-1,3-mannosyl-glycoprotein 2-beta-N-acetylglucosaminyltransferase): (Nematoda Life Stage, in situ reporter) PMID:9867843
- nhx-5 (Sodium/hydrogen exchanger): (Nematoda Life Stage, in situ reporter) PMID:12021279
- nmgp-1 (Neuronal Membrane GlycoProtein): (adult hermaphrodite Ce, in situ reporter) PMID:34816431
- pck-1 (Phosphoenolpyruvate carboxykinase): (Nematoda Life Stage, in situ reporter) PMID:32240955
- pcm-1 (Protein-L-isoaspartate O-methyltransferase): (Nematoda Life Stage, in situ reporter) PMID:18977240
- pes-7 (Calponin-homology (CH) domain-containing protein): (Nematoda Life Stage, in situ reporter) PMID:8364222
- sel-2 (Putative neurobeachin homolog): (Nematoda Life Stage, in situ reporter) PMID:11997343
- srr-10 (Serpentine Receptor, class R): (Nematoda Life Stage, in situ reporter) PMID:28108553
- sta-1 (Signal transducer and activator of transcription 1): (Nematoda Life Stage, immunohistochemistry) PMID:16873887
- unc-69 (Short coiled-coil protein;Short coiled-coil protein homolog): (Nematoda Life Stage, in situ reporter) PMID:16725058
- unc-77 (Sodium leak channel NALCN): (Nematoda Life Stage, in situ reporter) PMID:17350263

Further genes annotated to more specific terms (123):
ace-2, ace-3, ace-4, acr-15, acr-2, acr-5, alr-1, ari-1.1, cam-1, ceh-1, ceh-100, ceh-14, ceh-18, ceh-21, ceh-30, ceh-38, ceh-39, ceh-41, ceh-44, ceh-48, ceh-58, ceh-63, ceh-74, ceh-82, ceh-88,
ceh-89, che-7, cho-1, cog-1, dbl-1, dkf-1, dop-1, dop-2, dop-5, eat-4, egl-36, egl-4, egl-5, egl-6, exc-7, fax-1, flp-10, flp-11, flp-6, frpr-18, frpr-4, frpr-7, glr-1, glr-2, glr-4,
glr-5, gly-2, gpa-14, gpla-1, gplb-1, hlh-14, hlh-15, hlh-2, inx-10, inx-11, inx-13, inx-17, inx-18, inx-3, inx-5, inx-7, inx-9, kal-1, kgb-1, lgc-35, lgc-38, lgc-58, lim-6, lin-11, lin-41,
nhr-67, nlp-12, nlp-14, nmr-1, nob-1, npr-10, npr-6, nsy-7, ntc-1, oig-1, paqr-2, phaf-1, php-3, pkc-2, pros-1, riok-1, rskd-1, seb-3, sem-4, ser-2, snf-11, sng-1, snt-1, sqr-1, srab-4,
srb-16, srd-32, sri-18, srx-113, ten-1, trp-4, ttr-11, twk-16, twk-40, unc-103, unc-17, unc-2, unc-25, unc-3, unc-36, unc-46, unc-47, unc-62, unc-7, unc-9, zag-1, zfh-2, zig-5
